GO term: tRNA aminoacylation for protein translation
Species: Candida parapsilosis CDC317
Database: Gene Ontology annotations
Description: The synthesis of aminoacyl tRNA by the formation of an ester bond between the 3'-hydroxyl group of the most 3' adenosine of the tRNA and the alpha carboxylic acid group of an amino acid, to be used in ribosome-mediated polypeptide synthesis.
Identifier: GO:0006418
Parent terms: is a tRNA aminoacylation; part of translation
Child terms with annotated genes: glutamyl-tRNA aminoacylation (1); isoleucyl-tRNA aminoacylation (1); lysyl-tRNA aminoacylation (1); phenylalanyl-tRNA aminoacylation (1); prolyl-tRNA aminoacylation (2); seryl-tRNA aminoacylation (1); threonyl-tRNA aminoacylation (1); tryptophanyl-tRNA aminoacylation (2); tyrosyl-tRNA aminoacylation (1)
Aspect: biological process
Evidence codes: IEA electronic annotation

Genes annotated directly: acts upstream of or within, IEA (29):
- CDC60 (leucine--tRNA ligase)
- CPAR2_107220 (aspartate--tRNA ligase)
- CPAR2_109290 (arginine--tRNA ligase)
- CPAR2_603160 (tyrosine--tRNA ligase)
- CPAR2_603540 (putative serine--tRNA ligase)
- CPAR2_703820 (proline--tRNA ligase)
- CPAR2_703840 (asparagine--tRNA ligase)
- CPAR2_801890 (cysteine--tRNA ligase)
- CPAR2_802020 (isoleucine--tRNA ligase)
- CPAR2_802990 (uncharacterized protein)
- CPAR2_803080 (uncharacterized protein)
- DED81 (asparagine--tRNA ligase)
- DPS1-1 (aspartate--tRNA ligase)
- GLN4 (glutamine--tRNA ligase)
- GRS1 (glycine--tRNA ligase)
- GUS1 (glutamate--tRNA ligase)
- ILS1 (isoleucine--tRNA ligase)
- KRS1 (lysine--tRNA ligase)
- MES1 (methionine--tRNA ligase)
- MSK1 (lysine--tRNA ligase)
- MSM1 (methionine--tRNA ligase)
- MST1 (threonine--tRNA ligase)
- MSW1 (tryptophan--tRNA ligase)
- NAM2 (leucine--tRNA ligase)
- SES1 (serine--tRNA ligase)
- THS1 (threonine--tRNA ligase)
- TYS1 (tyrosine--tRNA ligase)
- VAS1 (valine--tRNA ligase)
- WRS1 (tryptophan--tRNA ligase)

Further genes annotated to more specific terms (2):
- CPAR2_802340 (glutamate--tRNA ligase)
- MSF1 (phenylalanine--tRNA ligase)
